Organism: Danio rerio
Source: ZFIN single-gene phenotypes, by affected structure or process
Aspect: biological process

Genes whose perturbation gives this phenotype (37):
- pcxb (pyruvate carboxylase b): (process quality) TU + MO1-pcxb ZDB-PUB-170412-6
- dhrs9 (dehydrogenase/reductase 9): (disrupted) WT + MO2-dhrs9 ZDB-PUB-050623-9
- lamb1a (laminin subunit beta 1a): (disrupted) lamb1a<s804/s804>; pd24Tg ZDB-PUB-100719-51
- cox5aa (cytochrome c oxidase subunit 5Aa): (arrested) WT + MO1-cox5aa ZDB-PUB-070907-25
- mtch2 (mitochondrial carrier homolog 2): (disrupted) AB + MO2-mtch2 ZDB-PUB-160729-2; (disrupted) AB + MO1-mtch2 ZDB-PUB-160729-2
- nup54 (nucleoporin 54): (process quality) AB + MO1-nup54 ZDB-PUB-150122-7
- apc (APC regulator of WNT signaling pathway): (disrupted) apc<hu745/hu745> ZDB-PUB-080701-3; (disrupted) apc<hu745/hu745> ZDB-PUB-050623-9
- surf1 (SURF1 cytochrome c oxidase assembly factor): (arrested) WT + MO1-surf1 ZDB-PUB-070907-25
- noc3l (NOC3-like DNA replication regulator): (disrupted) noc3l<hi1019Tg/hi1019Tg> ZDB-PUB-090106-2
- clmpa (CXADR like cell adhesion molecule a): (disrupted) WT + MO3-clmpa ZDB-PUB-120105-13
- mpc1 (mitochondrial pyruvate carrier 1): (process quality) TU + MO1-mpc1 ZDB-PUB-170412-6
- cox5ab (cytochrome c oxidase subunit 5Ab): (arrested) WT + MO1-cox5ab ZDB-PUB-070907-25
- dub (duboraya): (disrupted) twu34Tg + MO1-dub ZDB-PUB-061020-8
- atp1a2a (ATPase Na+/K+ transporting subunit alpha 2a): (disrupted) TL + MO2-atp1a2a ZDB-PUB-070504-2; (disrupted) TL + MO1-atp1a2a ZDB-PUB-070504-2
- bmp4 (bone morphogenetic protein 4): (disrupted) TL + MO1-bmp4 ZDB-PUB-120529-11
- cdx1b (caudal type homeobox 1 b): (disrupted) WT + MO2-cdx1b ZDB-PUB-080924-3; (disrupted) WT + MO3-cdx1b ZDB-PUB-080924-3
- cse1l (chromosome segregation 1 like): (process quality) cse1l<s866/s866> ZDB-PUB-101018-11; (process quality) cse1l<s866/s866>; kca66Tg ZDB-PUB-101018-11
- pdha1a (pyruvate dehydrogenase E1 subunit alpha 1a): (process quality) TU + MO1-pdha1a ZDB-PUB-170412-6
- bms1 (BMS1 ribosome biogenesis factor): (disrupted) bms1<sq163/sq163> ZDB-PUB-121010-24
- aldh1a2 (aldehyde dehydrogenase 1 family, member A2): (disrupted) aldh1a2<i26/i26> ZDB-PUB-050623-9
- dhx15 (DEAH-box helicase 15): (process quality) dhx15<zf3775/zf3775> (AB) ZDB-PUB-230213-23
- hand2 (heart and neural crest derivatives expressed 2): (disrupted) hand2<c99/c99>; pd24Tg ZDB-PUB-100719-51; (disrupted) hand2<c99/c99> ZDB-PUB-100719-51
- trnt1 (tRNA nucleotidyl transferase, CCA-adding, 1): (disrupted) trnt1<hg39/hg39> ZDB-PUB-180305-2; (disrupted) trnt1<hg38/hg38> ZDB-PUB-180305-2
- klf5a (KLF transcription factor 5a): (disrupted) TL + MO3-klf5a ZDB-PUB-120529-11; (disrupted) TL + MO2-klf5a ZDB-PUB-120529-11
- ppm1kb (protein phosphatase, Mg2+/Mn2+ dependent 1Kb): (disrupted) AB + MO1-ppm1kb ZDB-PUB-070330-30
- ap1m2 (adaptor related protein complex 1 subunit mu 2): (delayed) WT + MO1-ap1m2 ZDB-PUB-100726-21
- nup62l (nucleoporin 62 like): (process quality) AB + MO2-nup62l ZDB-PUB-150122-7
- sdc2 (syndecan 2): (disrupted) AB + MO4-sdc2 ZDB-PUB-090828-15; (disrupted) AB + MO5-sdc2 ZDB-PUB-090828-15
- fscn1a (fascin actin-bundling protein 1a): (decreased occurrence) TU + MO1-fscn1a ZDB-PUB-160823-6
- ruvbl2 (RuvB-like AAA ATPase 2): (disrupted) ruvbl2<fw039k/fw039k> ZDB-PUB-021204-1
- tbx16 (T-box transcription factor 16): (process quality) AB + MO3-tbx16 ZDB-PUB-170629-1; (process quality) ha01Tg + MO3-tbx16 ZDB-PUB-170629-1
- utp25 (UTP25 small subunit processor component): (disrupted) utp25<hi429Tg/hi429Tg>; zju21Tg/+ ZDB-PUB-130423-18; (disrupted) utp25<hi429Tg/hi429Tg> ZDB-PUB-130423-18
- selenoh (selenoprotein H): (disrupted) AB + MO1-selenoh ZDB-PUB-160903-3; (disrupted) selenoh<hi2737Tg/hi2737Tg>; ae5Tg ZDB-PUB-160903-3; (disrupted) selenoh<hi2737Tg/hi2737Tg> ZDB-PUB-160903-3
- slc8a4a (solute carrier family 8 member 4a): (disrupted) TL + MO1-slc8a4a ZDB-PUB-070504-2; (disrupted) TL + MO2-slc8a4a ZDB-PUB-070504-2
- cpsf4 (cleavage and polyadenylation specific factor 4): (delayed) cpsf4<hi1Tg/hi1Tg> ZDB-PUB-961219-19
- rps6ka3a (ribosomal protein S6 kinase A3a): (process quality) WT + MO1-rps6ka3a ZDB-PUB-070210-1; (delayed) WT + MO1-rps6ka3a ZDB-PUB-070210-1
- tbxta (T-box transcription factor Ta): (process quality) AB + MO2-tbxta ZDB-PUB-170629-1

Further genes annotated to more specific terms (63):
- ascl1a (achaete-scute family bHLH transcription factor 1a)
- bmp2b (bone morphogenetic protein 2b)
- bmpr1aa (bone morphogenetic protein receptor type 1Aa)
- bmpr2a (bone morphogenetic protein receptor type 2a)
- bmpr2b (bone morphogenetic protein receptor type 2b)
- camk2a (calcium/calmodulin dependent protein kinase II alpha)
- camk2b2 (calcium/calmodulin dependent protein kinase II beta 2)
- camk2g1 (calcium/calmodulin dependent protein kinase II gamma 1)
- cc2d1a (coiled-coil and C2 domain containing 1A)
- cdx4 (caudal type homeobox 4)
- celf1 (cugbp, Elav-like family member 1)
- cep20 (centrosomal protein 20)
- cep290 (centrosomal protein 290)
- dcdc2b (doublecortin domain containing 2B)
- dis3l2 (DIS3 like 3'-5' exoribonuclease 2)
- dnaaf1 (dynein axonemal assembly factor 1)
- dnaaf4 (dynein axonemal assembly factor 4)
- dnah6 (dynein, axonemal, heavy chain 6)
- efnb1 (ephrin B1)
- enpp2 (ectonucleotide pyrophosphatase/phosphodiesterase 2)
- ephb3b (eph receptor B3b)
- ezh2 (enhancer of zeste 2 polycomb repressive complex 2 subunit)
- fn1a (fibronectin 1a)
- furina (furin, paired basic amino acid cleaving enzyme a)
- gjc4b (gap junction protein gamma 4b)
- gpr161b (G protein-coupled receptor 161b)
- gpr22a (G protein-coupled receptor 22a)
- hnf1ba (HNF1 homeobox Ba)
- hspb12 (heat shock protein, alpha-crystallin-related, b12)
- hspb7 (heat shock protein family B (small) member 7)
- ikzf5 (IKAROS family zinc finger 5)
- klf8 (KLF transcription factor 8)
- mab21l2 (mab-21-like 2)
- mcamb (melanoma cell adhesion molecule b)
- med24 (mediator complex subunit 24)
- mgaa (MAX dimerization protein MGA a)
- mib1 (MIB E3 ubiquitin protein ligase 1)
- myo5b (myosin VB)
- noto (notochord homeobox)
- nphp1 (nephronophthisis 1)
- nphp4 (nephronophthisis 4)
- nr5a2 (nuclear receptor subfamily 5, group A, member 2)
- pard6gb (par-6 family cell polarity regulator gamma b)
- pdx1 (pancreatic and duodenal homeobox 1)
- pkd2 (polycystic kidney disease 2)
- pllp (plasmolipin)
- prickle2b (prickle homolog 2b)
- rargb (retinoic acid receptor, gamma b)
- rfx2 (regulatory factor X, 2 (influences HLA class II expression))
- rock2b (rho-associated, coiled-coil containing protein kinase 2b)
- septin6 (septin 6)
- setdb2 (SET domain bifurcated histone lysine methyltransferase 2)
- slc20a1a (solute carrier family 20 member 1a)
- spaw (southpaw)
- tbx1 (T-box transcription factor 1)
- tbx20 (T-box transcription factor 20)
- tdgf1 (teratocarcinoma-derived growth factor 1)
- trib3 (tribbles pseudokinase 3)
- tspan4a (tetraspanin 4a)
- tspan6 (tetraspanin 6)
- vangl2 (VANGL planar cell polarity protein 2)
- wnt3 (wingless-type MMTV integration site family, member 3)
- zic3 (zic family member 3 heterotaxy 1 (odd-paired homolog, Drosophila))

Phenotype: digestive tract development
The process whose specific outcome is the progression of the digestive tract over time, from its formation to the mature structure. The digestive tract is the anatomical structure through which food passes and is processed.
Identifier: GO:0048565
Parent terms: is a tube development; is a animal gross anatomical part developmental process; part of digestive system development
Child terms with annotated genes: digestive tract mesoderm development (1); enteric smooth muscle cell differentiation (2); digestive tract morphogenesis (25); embryonic digestive tract development (5); pharynx development (3); intestinal epithelial cell differentiation (6); stomach development (1); determination of digestive tract left/right asymmetry (39)
